# Liarozole hydrochloride

Organism: Homo sapiens
Source: DSigDB
Evidence: PubChem bioassay activity

Targets (5):
- AHR (aryl hydrocarbon receptor): Potency 2.6603 uM; AhR Potency (uM) 3.34915 uM
- AR (androgen receptor): AR Potency (uM) 32.2305 uM
- CYP19A1 (cytochrome P450 family 19 subfamily A member 1): Potency 0.4216 uM
- ESR1 (estrogen receptor 1): Potency 11.8832 uM; ER Potency (uM) 16.1535 uM
- TDP1 (tyrosyl-DNA phosphodiesterase 1): Potency 26.6086 uM
